GO term: cellular response to hydrostatic pressure
Species: Bos taurus
Database: Gene Ontology annotations
Description: Any process that results in a change in state or activity of a cell (in terms of movement, secretion, enzyme production, gene expression, etc.) as a result of a hydrostatic pressure stimulus. Hydrostatic pressure is the force acting on an object in a system where the fluid is at rest (as opposed to moving). The weight of the fluid above the object creates pressure on it.
Identifier: GO:0071464
Synonyms: cellular response to static fluid pressure
Parent terms: is a response to hydrostatic pressure; is a cellular response to chemical stress; is a cellular response to water stimulus
Aspect: biological process
Evidence codes: IEA electronic annotation

Genes annotated directly (1):
- PIK3CA (phosphatidylinositol-4,5-bisphosphate 3-kinase catalytic subunit alpha): involved in, IEA
